Organism: Saccharomyces cerevisiae S288C
Source: Gene Ontology annotations
Aspect: molecular function
Evidence codes: IBA biological aspect of ancestor; IDA direct assay

Genes annotated directly (1):
- DRN1 (Drn1p): enables, IDA (has input DBR1) PMID:24919400; IBA

GO term: RNA lariat debranching enzyme activator activity
Binds to and increases the activity of an RNA lariat debranching enzyme.
Identifier: GO:0061632
Parent terms: is a ribonuclease activator activity
